Relations of Homo sapiens HUNK in curated interaction databases, through Pathway Commons

HUNK interacts with AARS1 (IntAct) [PMID 35914814]; ABLIM1 (IntAct) [PMID 35914814]; ACTR8 (IntAct) [PMID 35914814]; AGAP3 (IntAct/BioGRID) [PMID 33961781, 35914814]; AIP (IntAct) [PMID 35914814]; AKAP8L (IntAct) [PMID 35914814]; AKR1C3 (IntAct) [PMID 35914814]; ALAD (IntAct) [PMID 35914814]; ANXA7 (IntAct) [PMID 35914814]; APBA2 (IntAct) [PMID 35914814]; APPL2 (IntAct) [PMID 35914814]; ARMCX4 (IntAct) [PMID 35914814]; ASCL1 (IntAct) [PMID 35914814]; ASPA (IntAct) [PMID 35914814]; ATP5F1B (IntAct) [PMID 35914814]; BIN1 (IntAct) [PMID 35914814]; CAMK1 (IntAct) [PMID 35914814]; CCAR1 (IntAct) [PMID 35914814]; CFL1 (IntAct/DIP) [PMID 20133759]; CLU (IntAct) [PMID 35914814]; COG2 (IntAct) [PMID 35914814]; COPA (IntAct) [PMID 35914814]; COPS4 (IntAct) [PMID 35914814]; COPS5 (IntAct) [PMID 35914814]; CTDSP1 (IntAct) [PMID 35914814].
HUNK interacts with CTR9 (IntAct) [PMID 35914814]; CXXC5 (IntAct) [PMID 35914814]; DDX39A (BioGRID) [PMID 32393512]; DIS3L (IntAct) [PMID 35914814]; DLAT (IntAct) [PMID 35914814]; DLST (IntAct) [PMID 35914814]; DNAJA1 (IntAct) [PMID 35914814]; DST (IntAct) [PMID 35914814]; EEF1A2 (IntAct) [PMID 35914814]; EFNA1 (IntAct) [PMID 35914814]; EIF4G1 (IntAct) [PMID 35914814]; EPRS1 (IntAct) [PMID 35914814]; GEN1 (IntAct) [PMID 35914814]; GRB2 (IntAct/BioGRID) [PMID 21706016]; H1-1 (IntAct/BioGRID) [PMID 30021884]; HEATR6 (IntAct) [PMID 35914814]; HEY1 (IntAct) [PMID 35914814]; HIF1AN (BioGRID) [PMID 33961781]; HNF4A (BIND) [PMID 14988562]; IFT81 (IntAct) [PMID 35914814]; IFT88 (IntAct) [PMID 35914814]; KDM6A (IntAct) [PMID 35914814]; KIF3A (IntAct) [PMID 35914814]; LIMK1 (IntAct/DIP) [PMID 20133759, 35914814]; LNX1 (BioGRID) [PMID 22889411].
HUNK interacts with LRSAM1 (IntAct) [PMID 35914814]; LURAP1 (IntAct) [PMID 35914814]; MAGED1 (IntAct) [PMID 35914814]; MBD1 (IntAct) [PMID 35914814]; MCHR1 (IntAct) [PMID 35914814]; MGAT5B (IntAct) [PMID 35914814]; MOAP1 (IntAct) [PMID 35914814]; MORF4L2 (IntAct) [PMID 35914814]; MTMR10 (IntAct) [PMID 35914814]; MYCBP2 (IntAct) [PMID 35914814]; N4BP2L2 (IntAct) [PMID 35914814]; NAPA (IntAct) [PMID 35914814]; NEUROD2 (IntAct) [PMID 35914814]; OLR1 (IntAct) [PMID 35914814]; PICK1 (IntAct) [PMID 35914814]; PIP (BioGRID) [PMID 33961781]; PITHD1 (IntAct) [PMID 35914814]; PPP1R16B (IntAct) [PMID 35914814]; PPP2CA (IntAct/DIP) [PMID 20133759]; PPP2R1A (IntAct/DIP) [PMID 20133759]; PTPRA (IntAct) [PMID 35914814]; PTPRD (IntAct) [PMID 35914814]; RAB5B (IntAct) [PMID 35914814]; RABEP1 (BioGRID/HPRD) [PMID 11129044]; RPS6KA6 (BioGRID) [PMID 33961781].
HUNK interacts with SH2B1 (IntAct) [PMID 35914814]; SLC6A1 (IntAct) [PMID 35914814]; SMARCE1 (IntAct) [PMID 35914814]; SMYD2 (IntAct) [PMID 35914814]; SNRNP48 (IntAct) [PMID 35914814]; SNRNP70 (IntAct) [PMID 35914814]; SORBS1 (IntAct) [PMID 35914814]; SPARCL1 (IntAct) [PMID 35914814]; STMN1 (IntAct) [PMID 35914814]; STUB1 (IntAct) [PMID 35914814]; TAF1 (IntAct) [PMID 35914814]; TOMM6 (IntAct) [PMID 35914814]; TRAPPC1 (BioGRID) [PMID 33961781]; TRAPPC10 (BioGRID) [PMID 33961781]; TRAPPC14 (BioGRID) [PMID 33961781]; TRAPPC4 (BioGRID) [PMID 33961781]; TRAPPC6B (BioGRID) [PMID 33961781]; TRAPPC9 (BioGRID) [PMID 33961781]; TRIM68 (IntAct) [PMID 35914814]; TTC28 (IntAct) [PMID 35914814]; UBE2O (IntAct) [PMID 35914814]; USP8 (IntAct) [PMID 35914814]; VCPIP1 (IntAct) [PMID 35914814]; VPS35L (IntAct) [PMID 35914814]; VSNL1 (IntAct) [PMID 35914814].
HUNK interacts with ZBTB44 (IntAct) [PMID 35914814]; ZNF197 (IntAct) [PMID 35914814]; ZNF292 (IntAct) [PMID 35914814]; ZNF343 (IntAct) [PMID 35914814]; ZNF655 (IntAct) [PMID 35914814]; ZNF662 (IntAct) [PMID 35914814]; ZNF76 (IntAct) [PMID 35914814]; ZNF793 (IntAct) [PMID 35914814].